Organism: Homo sapiens
Source: DisGeNET, all sources
Class: Finding

Score 0.1 to 0.3 (10):
- CA2 (carbonic anhydrase 2)
- GJA1 (gap junction protein alpha 1)
- LRP5 (LDL receptor related protein 5)
- TNFRSF11B (TNF receptor superfamily member 11b)
- PIK3CA (phosphatidylinositol-4,5-bisphosphate 3-kinase catalytic subunit alpha)
- TNFSF11 (TNF superfamily member 11)
- TNFRSF11A (TNF receptor superfamily member 11a)
- SOST (sclerostin)
- THOC2 (THO complex subunit 2)
- HGSNAT (heparan-alpha-glucosaminide N-acetyltransferase)

Disease: Cranial hyperostosis
UMLS: C1832451
